# regulation of activated T cell proliferation (GO:0046006)

Organism: Rattus norvegicus
Source: miEAA, GO Annotations indirect mature

microRNAs (1):
rno-miR-221-5p
